BACH1 (Homo sapiens): relations recorded in MSigDB transcription factor motif sets

BACH1 controls expression of ABCA2; ABCD1; ABHD4; ABI3; ACADVL; ACP3; ADAMTSL1; ADGRG1; ADGRG4; ADRA1A; AIF1L; AKAP1; AKT3; ALDOA; ANKRD28; AP2A2; APOBEC1; ATP1B1; BAG2; BBLN; BCL9L; BDKRB1; BMP2; BNIP3; BRD2.
BACH1 controls expression of BTK; C19orf33; CA7; CAB39; CACUL1; CAMKK1; CAPN12; CAPN6; CDH23; CDKN1A; CFL2; CHMP4B; CHST1; CIDEC; CLRN1; COL7A1; COQ8B; CSF3; CSMD3; CSRNP1; CSTPP1; CTNNAL1; CYTOR; DCTN2; DDIT3.
BACH1 controls expression of DENND1B; DIAPH1; DIRAS1; DLG4; DNAJC5B; DSC2; DYNC1H1; DYRK1A; DYSF; ECM1; EEF1A1; EEF1A2; EIF3J; EIF4E; EIF4G1; ELAVL2; ELK3; ELL; EML3; EMP3; EN1; ENO1; ENO2; EPHB2; F2RL2.
BACH1 controls expression of FABP4; FADS3; FAM180A; FAM184A; FAM81A; FAP; FGF12; FOXA1; FOXN1; GABARAPL1; GAPDH; GDNF; GFAP; GIGYF2; GIT1; GKN1; GNAI1; GNGT2; GPR3; GPX1; GRIA1; GSE1; GTF2B; GTPBP2; H3-3B.
BACH1 controls expression of HBEGF; HCN3; HDAC3; HMGA1; HOXB3; HS3ST3B1; HSPB8; IL11; IL1RN; ITGB4; ITPKC; KBTBD8; KCNA2; KLHL41; KRT16; KRT19; KRT25; KRT8; KTN1; LAMA3; LAMB3; LAMC1; LAMC2; LINC02694; LINC02908.
BACH1 controls expression of LMNA; LONRF3; LPP; LRRC15; LRRC8E; LRRTM3; LTB4R2; LUC7L; LY6G6C; MAMDC2; MAP2; MARK1; MAST2; MECP2; MIDEAS; MMP1; MMP3; MNT; MPV17; MRGPRF; MYB; MYBPH; MYH14; NCDN; NDRG2.
BACH1 controls expression of NEK6; NLK; NR1D1; NRAS; NTN4; NUAK1; OR2F1; OSBP; P2RX6; PADI3; PADI4; PCDH17; PCYT2; PDZD9; PHF23; PHLDA2; PIM1; PKP3; PLEC; PPP1R15A; PPP1R9B; PPP2CA; PROK2; PRSS36; PRX.
BACH1 controls expression of PSMD11; PSMD12; PSMD4; PSMD7; PSME4; PTPRR; RAB30; RAB34; RAB3D; RAP1GAP2; RB1CC1; RBBP7; RELL2; RGS2; RGS8; RIN1; RIPK4; RNF144B; RNF182; ROM1; RPL23A; RPS20; RPS6KA4; RTL9; RTN4.
BACH1 controls expression of RUNDC3A; S100A10; S1PR2; SCRN1; SEC24D; SERTAD1; SGK1; SH3RF2; SHC3; SKIDA1; SLC24A4; SLC26A1; SLC26A9; SLC4A11; SLC6A5; SNCB; SNPH; SPARC; SQSTM1 [PMID 27393035]; SRPK2; SRSF2; SSH2; STRADB; SYN1 [PMID 36096218]; SYNGR1.
BACH1 controls expression of SYP; SYT2; TAC1; TAGLN2; TFE3; TGM3; TIAL1; TLL1; TMEM151A; TNIP3; TNRC6A; TNXB; TPP1; TRAF3; TRAK2; TRAPPC3; TREX1; TRIB1; TRIM47; TRIM8; TSR1; TUBB4A; UBE2C; UBE2E3; UCN2.
BACH1 controls expression of VIT; VWA7; WASF2; YIF1A; YPEL5; ZFAND5; ZNF436.
BACH1 has its expression controlled by BACH2; JUN; LEF1; MAFG; MAX; MYC; MYOD1; NFE2; NFE2L1; NFE2L2; NR3C1; REPIN1; TFAP4; TFCP2; VSX1.